Organism: Macaca mulatta
Source: Gene Ontology annotations
Aspect: cellular component
Evidence codes: IBA biological aspect of ancestor; IEA electronic annotation

Genes annotated directly (1):
- TAF1C (TATA-box binding protein associated factor, RNA polymerase I subunit C): is active in, IBA | located in, IEA

Genes annotated directly: located in, IEA (102):
AFF4, AKNA, APEX2, ATF6, BCL9L, BNC2, BTBD10, CAMK4, CASP6, CDCA7L, CDK7, CEMIP, CHCHD1, CNTNAP5, DCAF1, DEAF1, DEPDC1, DKC1, DSN1, EIF3L, EN2, ESRRA, EXOSC8, FBL, FBLL1,
FKBP6, FOXA1, FOXJ2, FOXL2NB, GAR1, GTF3C3, HEATR1, HOXB5, INO80C, IP6K1, IP6K2, KDM4A, KLF6, KMT5B, LEO1, METTL5, MLLT1, MUS81, NFIB, NFIC, NFKBIE, NHEJ1, NOLC1, NONO, NOP53,
NOP56, NOP58, NR4A1, NUAK1, ORC6, PAF1, PAK6, PARP1, PLRG1, POLR1A, POLR1B, POLR1C, POLR1E, POLR1F, POLR1G, POLR1H, POLR2F, PPARA, PSPC1, RAE1, RGS22, RNMT, SAP30L, SESN1, SMAD7,
SMARCA4, SMARCA5, SMARCB1, SMUG1, STAG2, STOX1, TAF4B, TAX1BP3, TCOF1, THYN1, TIAM2, TOP1, TRAF4, TRIM41, TTF1, UBE2N, UBTF, URB1, USP44, UTP15, UTP4, WDR33, WDR43, YY1, ZNF174,
ZNF229, ZNF385B

GO term: fibrillar center
A structure found most metazoan nucleoli, but not usually found in lower eukaryotes; surrounded by the dense fibrillar component; the zone of transcription from multiple copies of the pre-rRNA genes is in the border region between these two structures.
Identifier: GO:0001650
Synonyms: fibrillar centre
Parent terms: is a cellular anatomical structure; part of nucleolus
